# Malate dehydrogenases (MDH)

Organism: Drosophila melanogaster
Source: FlyBase gene groups

Malic enzymes (MEN) (5):
- Menl-2 (Malic enzyme like-2)
- CG7848 (uncharacterized protein)
- Menl-1 (Malic enzyme like-1)
- Men-b (Malic enzyme b)
- Men (Malic enzyme)

L-malate dehydrogenases (LMDH) (4):
- CG10748 (uncharacterized protein)
- CG10749 (uncharacterized protein)
- Mdh1 (Malate dehydrogenase 1)
- Mdh2 (Malate dehydrogenase 2)

Identifier: FBgg0000921
Parent terms: subgroup of Ch-oh oxidoreductases, nad or nadp as acceptor (OXRNAD)
Child terms with annotated genes: Malic enzymes (MEN) (5); L-malate dehydrogenases (LMDH) (4)
